Organism: Rattus norvegicus
Source: Gene Ontology annotations
Aspect: molecular function
Evidence codes: IEA electronic annotation; ISO sequence orthology

Genes annotated directly (1):
- Smyd5 (SMYD family member 5): enables, IEA

Shown not to apply (1):
- Ttll12 (tubulin tyrosine ligase like 12): enables, ISO

GO term: histone H4K20 trimethyltransferase activity
Catalysis of the reaction: L-lysyl(20)-[histone H4] + 3 S-adenosyl-L-methionine = 3 H+ + N(6),N(6),N(6)-trimethyl-L-lysyl(20)-[histone H4] + 3 S-adenosyl-L-homocysteine. This reaction is the addition of three methyl groups to the lysine residue at position 20 of the histone H4 protein, producing histone H4K20me3.
Identifier: GO:0140943
Synonyms: histone H4K20 trimethylase activity; histone H4K20 trimethylation; histone lysine N-trimethyltransferase activity (H4-K20 specific)
Parent terms: is a histone H4K20 methyltransferase activity
